# absent umbilical cord blood vessels

Organism: Mus musculus
Source: Mouse Genome Informatics, Mammalian Phenotype annotations of single-gene genotypes

absence of any of the three blood vessels, usually one large umbilical vein and two small umbilical arteries, buried within Wharton's jelly, that transport blood to and from the placenta, where exchange between the mother and fetus takes place

Genes whose perturbation gives this phenotype (1):
- Samd1 (sterile alpha motif domain containing 1): Samd1<tm1Pfi>/Samd1<tm1Pfi> PMID:36810619

Identifier: MP:0012301
Synonyms: absent umbilical blood vessels; absent umbilical vessels
Parent terms: is a abnormal umbilical cord blood vessel morphology
